Organism: Homo sapiens
Source: miEAA, HMDD precursor

microRNAs (2):
hsa-mir-143 hsa-mir-21

microRNA set: Breast Adenocarcinoma
